# NR3C2 (nuclear receptor subfamily 3 group C member 2)

Organism: Homo sapiens
Source: TransmiR v3, literature

Activated microRNAs (3):
- hsa-mir-186: PMID 26082033
- hsa-mir-338: PMID 26082033
- hsa-mir-95: PMID 26082033
